Disease: Greig cephalopolysyndactyly syndrome
Species: Rattus norvegicus
Database: Alliance of Genome Resources disease annotations
Description: An acrocephalosyndactylia that has material basis in mutation in the GLI3 gene which results in abnormal development located in limb, located in head, located in face.
Identifier: DOID:14761
Synonyms: cephalopolysyndactyly syndrome; GCPS; Greig cephalopolysyndactyly (GCPS) syndrome; Greig syndrome; polysyndactyly with peculiar skull shape; polysyndactyly with peculiars skull shape
Parent terms: is a autosomal dominant disease; is a acrocephalosyndactylia; is a syndrome
Evidence codes: IEA electronic annotation

Associated genes (1):
- Gli3 (GLI family zinc finger 3): implicated via orthology, IEA based on GLI3 (Hsa), Gli3 (Mmu)
